argatroban pharmacodynamics pathway
Homo sapiens, Rat Genome Database Pathway Ontology annotations

The pathway of argatroban-target interaction and of the biochemical or physiological responses to drug. The drug is a direct thrombin inhibitor. Genetic variations can cause differences in the response of the organism to the drug.

Identifier: PW:0002229
Parent terms: is a argatrobran drug pathway
Evidence codes: EXP inferred from experiment

Genes annotated directly: EXP from SMPDB (20):
- F8 (coagulation factor VIII)
- F13B (coagulation factor XIII B chain)
- F12 (coagulation factor XII)
- F7 (coagulation factor VII)
- F11 (coagulation factor XI)
- F2 (coagulation factor II, thrombin)
- F10 (coagulation factor X)
- FGA (fibrinogen alpha chain)
- KLKB1 (kallikrein B1)
- F13A1 (coagulation factor XIII A chain)
- FGB (fibrinogen beta chain)
- F3 (coagulation factor III, tissue factor)
- F9 (coagulation factor IX)
- VKORC1 (vitamin K epoxide reductase complex subunit 1)
- F5 (coagulation factor V)
- FGG (fibrinogen gamma chain)
- PLAT (plasminogen activator, tissue type)
- COL1A1 (collagen type I alpha 1 chain)
- GGCX (gamma-glutamyl carboxylase)
- PLG (plasminogen)
